# posterior arcade cell(WBbt:0005795)

Organism: Caenorhabditis elegans
Source: WormEnrichr library Anatomic Associations WormBase 2018
Set type: genes associated with an anatomical structure

Genes (11):
cdh-3 grl-26 grl-27 inx-11 inx-12 inx-3 inx-5 inx-9 let-23 unc-9 wrt-10
